Pathway: Inositol Phosphate Metabolism
Species: Mus musculus
Database: SMPDB, Enrichment Map gene sets
Identifier: SMP0063630
Note: members projected from human orthologs

Genes (4):
- Inppl1 (inositol polyphosphate phosphatase-like 1)
- Ipmk (inositol polyphosphate multikinase)
- Nudt11 (nudix hydrolase 11)
- Prex1 (phosphatidylinositol-3,4,5-trisphosphate-dependent Rac exchange factor 1)
